PMC2846156 F3
Homo sapiens, Enrichr library PFOCR Pathways 2023

Study: PMC2846156
Set type: genes read from a pathway figure of a published paper
Resource: https://pfocr.wikipathways.org/

Genes (9):
BTK, FADD, IRF3, IRF7, MAL, TBK1, TLR4, TRAF3, TRAF6
